Dendrophthora clavata: curated Gene Ontology annotations
Source: UniProt-GOA
Evidence codes: EXP inferred from experiment

extracellular region (cellular component, GO:0005576)
- P01541 (Denclatoxin-B): located in, EXP PMID:906843
